GTEx eQTL 2025
Organism: Homo sapiens
Source: Harmonizome
Significance values for all gene-SNP pairs testing likelihood that SNP affects gene expression

OBSCN (chr1_228229350_T_C_b38; SNP on Chromosome 1 (Genotype Tissue Expression, rs1771471))
FBN2 (chr5_128537047_G_C_b38; SNP on Chromosome 5 (Genotype Tissue Expression, rs73348278))
NAGA (chr22_42085396_G_C_b38; SNP on Chromosome 22 (Genotype Tissue Expression, rs5758574))
XKR9 (chr8_70940050_C_T_b38; SNP on Chromosome 8 (Genotype Tissue Expression, rs1389202))
NAPRT (chr8_143602045_A_G_b38; SNP on Chromosome 8 (Genotype Tissue Expression, rs10093709))
NOP10 (chr15_34340485_C_T_b38; SNP on Chromosome 15 (Genotype Tissue Expression, rs73374500))
IGSF5 (chr21_39635571_T_C_b38; SNP on Chromosome 21 (Genotype Tissue Expression, rs651244))
BICDL2 (chr16_3032156_A_G_b38; SNP on Chromosome 16 (Genotype Tissue Expression, rs2526280))
SMIM1, LRRC47 (chr1_3774964_A_G_b38; SNP on Chromosome 1 (Genotype Tissue Expression, rs1175550))
IRAK1BP1 (chr6_78844476_T_A_b38; SNP on Chromosome 6 (Genotype Tissue Expression, rs6926537))
CHRDL1 (chrX_110658644_A_C_b38; SNP on Chromosome X (Genotype Tissue Expression, rs5943036))
HAL (chr12_95996374_T_C_b38; SNP on Chromosome 12 (Genotype Tissue Expression, rs7970524))
EBPL (chr13_49690044_G_A_b38; SNP on Chromosome 13 (Genotype Tissue Expression, rs61959938))
MICA (chr6_31413775_G_A_b38; SNP on Chromosome 6 (Genotype Tissue Expression, rs9266817))
LRRC37A2, LRRC37A3 (chr17_46491871_T_C_b38; SNP on Chromosome 17 (Genotype Tissue Expression, rs62072141))
YEATS4 (chr12_69360067_T_C_b38; SNP on Chromosome 12 (Genotype Tissue Expression, rs554591))
LRRCC1 (chr8_85145659_GTATT_G_b38; SNP on Chromosome 8 (Genotype Tissue Expression, rs10606126))
MZT2A (chr2_131514541_G_A_b38; SNP on Chromosome 2 (Genotype Tissue Expression, rs12995872))
XAB2 (chr19_7630450_A_G_b38; SNP on Chromosome 19 (Genotype Tissue Expression, rs3760676))
CPNE1 (chr20_35633233_G_T_b38; SNP on Chromosome 20 (Genotype Tissue Expression, rs6060524))
NT5M (chr17_17270152_GTC_G_b38; SNP on Chromosome 17 (Genotype Tissue Expression, rs143614024))
HTR2B (chr2_231132241_A_C_b38; SNP on Chromosome 2 (Genotype Tissue Expression, rs3754981))
LIPG (chr18_49654294_A_G_b38; SNP on Chromosome 18 (Genotype Tissue Expression, rs1943972))
CPE (chr4_165425470_C_T_b38; SNP on Chromosome 4 (Genotype Tissue Expression, rs13102614))
RHCE (chr1_25473190_CTCTG_C_b38; SNP on Chromosome 1 (Genotype Tissue Expression, rs67595476))
MRPL34 (chr19_17305781_CT_C_b38; SNP on Chromosome 19 (Genotype Tissue Expression))
CNGA1 (chr4_47990165_T_C_b38; SNP on Chromosome 4 (Genotype Tissue Expression, rs2661541))
MAN1B1 (chr9_137069014_G_T_b38; SNP on Chromosome 9 (Genotype Tissue Expression, rs9411245))
SMIM38 (chr11_69087765_G_A_b38; SNP on Chromosome 11 (Genotype Tissue Expression, rs1551305))
EPB41L4A (chr5_112306616_G_T_b38; SNP on Chromosome 5 (Genotype Tissue Expression, rs55796748))
